Organism: Xenopus tropicalis
Source: Gene Ontology annotations
Aspect: molecular function
Evidence codes: IBA biological aspect of ancestor; IEA electronic annotation

Genes annotated directly (2):
- cmtr1: enables, IEA; IBA
- cmtr2: enables, IBA

GO term: methyltransferase cap1 activity
Catalysis of the reaction: a 5'-end (N(7)-methyl 5'-triphosphoguanosine)-ribonucleoside in mRNA or snRNA + S-adenosyl-L-methionine = a 5'-end (N(7)-methyl 5'-triphosphoguanosine)-(2'-O-methyl-ribonucleoside) in mRNA or snRNA + S-adenosyl-L-homocysteine + H+. This activity catalyzes the methylation of the ribose on the first transcribed nucleotide of mRNAs and snRNAs.
Identifier: GO:0004483
Parent terms: is a O-methyltransferase activity; is a RNA methyltransferase activity
